blood vessel maturation
Macaca mulatta, Gene Ontology annotations

A developmental process, independent of morphogenetic (shape) change, that is required for a blood vessel to attain its fully functional state.

Identifier: GO:0001955
Parent terms: is a anatomical structure maturation; part of blood vessel development
Aspect: biological process
Evidence codes: IBA biological aspect of ancestor; IEA electronic annotation

Genes annotated directly (4):
- LYL1 (LYL1 basic helix-loop-helix family member): involved in, IEA
- RECK (reversion inducing cysteine rich protein with kazal motifs): involved in, IBA
- S1PR1 (sphingosine-1-phosphate receptor 1): involved in, IEA
- DDIT3 (DNA damage inducible transcript 3): involved in, IEA
